GO term: ecdysis, chitin-based cuticle
Species: Drosophila melanogaster
Database: Gene Ontology annotations
Description: The shedding of the old chitin-based cuticlar fragments during the molting cycle. An example of this is found in Drosophila melanogaster.
Identifier: GO:0018990
Parent terms: is a molting cycle process; part of molting cycle, chitin-based cuticle
Aspect: biological process
Evidence codes: IDA direct assay; IEA electronic annotation; IMP mutant phenotype; ISS sequence or structural similarity; TAS traceable author statement

Genes annotated directly (21):
- CCAP-R (Crustacean cardioactive peptide receptor): involved in, TAS PMID:12646179
- Cht12 (Chitinase 12): involved in, IMP PMID:26838602
- Cht2 (Chitinase 2): involved in, IMP PMID:26838602
- Cht5 (Chitinase 5): involved in, IMP PMID:26838602
- Cht6 (Chitinase 6): involved in, IMP PMID:26838602
- Cht7 (Chitinase 7): involved in, IMP PMID:26838602
- Cht8 (Chitinase 8): involved in, IMP PMID:26838602
- Cht9 (Chitinase 9): involved in, IMP PMID:26838602
- EcR (Ecdysone receptor): involved in, IMP PMID:10851134
- Eh (Eclosion hormone): involved in, IMP PMID:26395475; IEA
- Eip75B (Ecdysone-induced protein 75B): involved in, IMP PMID:12194852; IEA
- ETH (Ecdysis triggering hormone): involved in, IDA PMID:10601653; IMP PMID:11807040
- Hmgcr (HMG Coenzyme A reductase): involved in, IMP PMID:19595690
- Hug (Hugin): involved in, IMP PMID:12204246; ISS PMID:12204246
- Idgf1 (Imaginal disc growth factor 1): involved in, IMP PMID:26838602
- Idgf3 (Imaginal disc growth factor 3): involved in, IMP PMID:26838602; IEA
- Idgf4 (Imaginal disc growth factor 4): involved in, IMP PMID:26838602
- Idgf6 (Imaginal disc growth factor 6): involved in, IMP PMID:26838602; IEA
- Lpt (Lost PHDs of trr): acts upstream of positive effect, IMP PMID:22569554
- Mes2 (Mesoderm-expressed 2): involved in, IMP PMID:17029287
- Pburs (Partner of Bursicon): involved in, IMP PMID:22593051
